# Coats disease

Organism: Homo sapiens
Source: Rat Genome Database disease ontology annotations
Evidence codes: IAGP association of genotype and phenotype

Genes annotated directly (4):
- BAP1 (BRCA1 associated deubiquitinase 1): IAGP from ClinVar PMID:25741868
- CTNNA1 (catenin alpha 1): IAGP from ClinVar PMID:25741868
- RCBTB1 (RCC1 and BTB domain containing protein 1): IAGP from ClinVar PMID:16199547; IAGP from ClinVar PMID:25741868
- RHO (rhodopsin): IAGP from ClinVar PMID:10967073

Further genes annotated to more specific terms (3):
- CTC1 (CST telomere replication complex component 1)
- STN1 (STN1 subunit of CST complex)
- POT1 (protection of telomeres 1)

Identifier: DOID:7765
Synonyms: Coats' disease; Coats' syndrome; exudative retinopathy
Parent terms: is a retinal telangiectasia
Child terms with annotated genes: Cerebroretinal Microangiopathy with Calcifications and Cysts (3)
